Organism: Homo sapiens
Source: Enrichr library GTEx Aging Signatures 2021
Set type: genes differentially expressed between older and younger samples
Resource: https://gtexportal.org/

Up-regulated or higher (250):
ADAM29, ADCY1, AMER2, AMZ2P2, ANKRD20A11P, ANKRD26P3, APCDD1L, APOA5, ARL14, ASXL3, ATP10B, BICD1P1, BMS1P22, BRINP1, C1orf87, C4orf50, C5orf46, C9orf153, CALB2, CALCA, CALCB, CARTPT, CCT7P1, CD8B2, CDH7,
CDR2-DT, CFHR4, CHMP1B2P, CHST4, CKM, CLEC4G, CLEC4M, CLIC6, COLEC12, COMP, CPLX2, CPN2, CSPG4P13, CTAGE4, CTAGE6, CXCL8, CYP21A1P, CYP3A4, DCSTAMP, DGKB, DNAJB7, DNASE2B, DUXAP8, E2F5-DT, EDA2R,
EFCAB13-DT, EIF3EP4, EMX2OS, FAM138C, FAM180A, FCF1P5, FGF7, FLG2, FLJ16779, FMO2, FMO3, FOXD1, FOXG1, FOXL1, G6PC1, GABRA4, GABRB2, GABRG2, GALR1, GAP43, GAPDHP15, GCG, GDAP1L1, GJB1, GPC5,
H2BC18, HOXB8, HS3ST2, HUS1B, IFNB1, IGFBP1, IGSF1, IL12B, IQUB, IRX2, ISM1, KAT7P1, KCNIP1-AS1, KCNJ16, KCNK2, KLHL40, KRT31, KRT8P50, LCE1B, LCE2A, LEMD1, LINC00421, LINC00648, LINC00934, LINC01068,
LINC01374, LINC01446, LINC01502, LINC01565, LINC01620, LINC01842, LINC02560, LINC02800, LINC02893, LLPH-DT, LMO3, LMX1B, LNCTAM34A, LOC100129138, LOC100131536, LOC100133029, LOC100288001, LOC101928940, LOC105375814, LOC107984761, LOC646674, LRP1B, LRP2, LY6H, MAGEC3,
MB, MEI4, MIR2052HG, MIR4500HG, MIR9-2HG, MLIP, MMP23A, MNX1, MROH5, MT1JP, MTCO1P11, MTND4P23, MYBPH, MYH1, MYH2, MYH6, MYH7, MYL1, MYLK-AS2, MYPN, NAP1L6P, NDNF, NEFL, NRAP, NRXN1,
NXPE4, NYAP2, OR2AK2, OR2L9P, OR3A1, OR52N1, OR5B12, P2RY4, PABPC5-AS1, PAEP, PCDH19, PCDHA1, PCDHA10, PCDHA2, PCDHA4, PCDHA6, PCDHB1, PCED1CP, PGAM1P6, PI15, PICSAR, POU2AF2, PPFIA2, PRICKLE2-AS1, PSORS1C1,
PTCHD4, PURPL, RDH10-AS1, RGS1, RIMS1, RIMS2, RLIMP3, RN7SL15P, RN7SL280P, RN7SL399P, RN7SL672P, RNF14P3, RNF17, RORB, RPL12P25, RPL17P5, RPL21P20, RPL35AP29, RPL35P6, RPL5P13, RPS12P31, RPS3AP15, RPS5P3, RPS7P14, RPSAP16,
RPSAP21, SALL1, SCG3, SEMA3E, SEMA6A-AS2, SEPTIN7P1, SFTPA1, SFTPC, SIX3, SLC10A6, SLC15A1, SLC25A2, SLC2A2, SLC35F1, SLC6A15, SLC7A11-AS1, SLC7A2, SLED1, SLN, SMG1P4, SMYD1, SNAP25, SNX31, SPATA18, SPHKAP,
STAT4-AS1, STYXL2, SULT1C2, SYT4, TACR1, TAS2R13, TAS2R63P, TBC1D3D, TBX18, TBX5, TCERG1L, TNNI1, TPRG1LP1, TRDN, TTC3-AS1, TYRP1, UNC13C, YPEL5P2, YWHAQP5, ZBTB20-AS4, ZFHX4, ZIC1, ZNF197-AS1, ZNF385B, ZNRF3-AS1

Down-regulated or lower (250):
AADACL4 ABCB11 ABCB5 ACSBG2 ADGRE3 AMY2A APOBEC3A APOBEC3B B3GNT6 BEST2 BEST3 BICDL2 BOD1L2 C9orf57 CA6 CAPN6 CATSPER4 CCR3 CD164L2 CDX2 CEACAM6 CEACAM7 CELA3A CFAP47 CGA
CHFR-DT CLCA1 CLDN6 CLEC4C CLLU1 CLPS CPA2 CRNN CSE1L-DT CST2 CTNNA1-AS1 DLL3 DLX3 DPF1 DRC7 DSC1 DSG3 ECEL1 EDAR ELANE ERLNC1 ETV3L FAM151A FAM180B FAM3B
FAM9C FCER1A FDCSP FFAR2 FFAR3 FLRT3 FOCAD-AS1 FOXD3 FRMD7 FRMPD1 GAL3ST3 GCM1 GJB2 GLOD5 GOLT1A GP2 GPR15LG GPR31 GPR84 GRHL2 GSTT3P GSX2 HLA-DQA2 HLA-DRB6 HMGA2-AS1
HOXA11 HTR3A HYAL4 IGDCC3 IL19 IL1RN IL22RA2 IL23R INSM1 KANK4 KARS1P2 KCNG1 KCNH3 KCNJ6 KCTD4 KHDC1L KIF25-AS1 KIR3DL3 KLK13 KLRF2 KRT20 KRT23 KRT4 KRT6C KRT72
KRT73 KRT73-AS1 KRT74 KRT84 KRT86 KRT87P LCN8 LDHBP1 LINC00592 LINC00656 LINC00664 LINC00671 LINC00853 LINC01013 LINC01097 LINC01108 LINC01361 LINC01539 LINC01580 LINC01607 LINC01629 LINC01890 LINC02126 LINC02182 LINC02227
LINC02251 LOC100128325 LOC100130550 LOC100418723 LOC101927189 LOC101929076 LOC105370401 LOC284798 LOC645485 LOC93429 LRRN3 LSMEM2 LUCAT1 LUZP2 LY6G6C LYPD2 LYPD6B LYZ MAB21L3 MAFA-AS1 MCCD1P1 MIR924HG MOGAT2 MROH2A MSL3B
MTCO3P12 MTCYBP35 MTDHP4 MXRA5Y MYMX NANOS3 NCR2 NDP NECAB2 NEFH NELL1 NFE4 NKX6-3 NLRP2 NLRP4 NOG NPAP1 NPHS2 NPPC OR2A20P OR52K1 OR7E140P OR7E155P PADI2 PAPOLB
PCDH11X PCSK2 PCSK9 PITX3 PLA2G2C PLBD1-AS1 PNLIP PNLIPRP1 PNLIPRP2 PRG3 PRL PRM1 PRND PRSS1 PRSS2 PRSS35 PRTN3 REG1A REG1B REG4 RHD RIBC2 RN7SL337P RN7SL775P RPE65
RPL36AP45 RPL6P13 RPLP0P3 RPS14P1 RPS17P3 RPS23P10 RXFP4 SAMD7 SCAT8 SEMG1 SERPINA2 SERPINA9 SERPINI2 SLC12A1 SLC28A1 SLC35G3 SLC7A3 SMIM43 SNAP91 SNHG31 SNORD34 SOFU1 SPMIP2 SPMIP7 SPRR2A
SPRR3 ST6GALNAC5 SYCE3 TAB2-AS1 TARM1 TAS2R60 TCL1A TCL1B TERLR1 TEX35 TMPRSS11B TMPRSS4 TRIM64FP TRPA1 TRPM8 TSPAN16 TUBB8P7 TUNAR UNC5D VRTN WARS1P1 YWHAEP7 ZG16 ZNF705A ZPBP

Set: GTEx Spleen 20-29 vs 50-59
